# TRIM68

Organism: Homo sapiens
Source: miEAA, miRTarBase mature

microRNAs (11):
- hsa-miR-17-3p
- hsa-miR-215-5p
- hsa-miR-596
- hsa-miR-6499-3p
- hsa-miR-4252
- hsa-miR-1227-3p
- hsa-miR-192-5p
- hsa-miR-1256
- hsa-miR-29a-3p
- hsa-miR-4537
- hsa-miR-26b-5p
